Organism: Danio rerio
Source: Gene Ontology annotations
Aspect: molecular function
Evidence codes: IBA biological aspect of ancestor; IDA direct assay; IEA electronic annotation; ISS sequence or structural similarity

Genes annotated directly (4):
- ada: enables, IDA PMID:18582589; IEA; ISS; IBA
- ada2a: enables, IEA; ISS; IBA
- lacc1 (laccase domain multifunctional purine nucleosidase 1): enables, IBA
- mapda: enables, IBA

Genes annotated directly: enables, IEA (7):
ada2b, adad1, adad2, adar, adarb1a, adarb1b, adarb2

Further genes annotated to more specific terms (1):
- adat2

GO term: adenosine deaminase activity
Catalysis of the reaction: adenosine + H2O = inosine + NH4+.
Identifier: GO:0004000
Synonyms: adenosine deaminase reaction
Parent terms: is a hydrolase activity, acting on carbon-nitrogen (but not peptide) bonds, in cyclic amidines; is a deaminase activity
Child terms with annotated genes: tRNA-specific adenosine deaminase activity (5)
